Organism: Rattus norvegicus
Source: Alliance of Genome Resources disease annotations
Evidence codes: IEA electronic annotation

Associated genes (1):
- Tnni3 (troponin I3, cardiac type): implicated via orthology, IEA based on TNNI3 (Hsa)

Disease: dilated cardiomyopathy 2A
A dilated cardiomyopathy that has material basis in mutation in the TNNI3 gene on chromosome 19q13.
Identifier: DOID:0110460
Synonyms: CARDIOMYOPATHY, CONGESTIVE, AUTOSOMAL RECESSIVE; CMD2A
Parent terms: is a autosomal recessive disease; is a dilated cardiomyopathy
